Organism: Mus musculus
Source: miEAA, miRWalk GO mature

microRNAs (21):
mmu-let-7b-5p, mmu-miR-103-3p, mmu-miR-106b-5p, mmu-miR-122-5p, mmu-miR-124-3p, mmu-miR-134-5p, mmu-miR-15a-5p, mmu-miR-17-5p, mmu-miR-181a-5p, mmu-miR-196a-5p, mmu-miR-20a-5p, mmu-miR-210-3p, mmu-miR-23b-3p, mmu-miR-26a-5p, mmu-miR-31-5p, mmu-miR-324-3p, mmu-miR-340-5p, mmu-miR-362-5p, mmu-miR-425-5p, mmu-miR-7b-5p, mmu-miR-9-5p

microRNA set: GO0021983 pituitary gland development
